# hemidesmosome assembly

Organism: Gallus gallus
Source: Gene Ontology annotations
Aspect: biological process
Evidence codes: IBA biological aspect of ancestor; IEA electronic annotation

Assembly of hemidesmosomes, integrin-containing protein complexes that bind to laminin in the basal lamina. Hemidesmosomes form the contact between the basal surface of epithelial cells and the underlying basal lamina.

Genes annotated directly (3):
- COL17A1 (collagen type XVII alpha 1 chain): involved in, IEA
- LAMC1 (laminin subunit gamma 1): involved in, IEA
- LOC107050955 (plectin-like): involved in, IBA

Identifier: GO:0031581
Parent terms: is a cell-substrate junction assembly
